HOMEZ (homeobox and leucine zipper encoding)
Homo sapiens, ChEA3, GTEx co-expression library

Content: the 300 genes whose expression follows the factor's most closely across GTEx samples

Co-expressed genes (300):
CUL3, BRAP, PPM1G, WDR53, TUBG1, DRG1, ISG20L2, DCAF1, COIL, ATRIP, PAOX, SPATA24, DDX20, SFMBT1, C1orf56, NUP214, VRK3, SRRM2-AS1, YBX1, FBXW5, MED26, RUVBL2, KIF2C, MISFA, CCDC87,
ATP1A4, CATSPER3, KLHL10, FAM186B, FBXO24, INCA1, TSSK4, RNF32, ZNF646, TULP2, BAG6, CCER1, KIF24, SOX30, SWT1, FNDC11, SPATA3-AS1, DCUN1D1, SPACA1, CENPU, SPATA31F1, ACTL10, TEX56P, PABPC3, SPATA31G1,
SPACA4, NT5C1B, DDI1, FAM221B, GTSF1, ZFAND4, SAYSD1, CALR3, VCF1, PIPSL, LINC02901, PRSS54, DNAJC5B, KDM4D, SMG7-AS1, ACRBP, NUTM1, AKAP3, IPO5, FBXO25, CMTM2, NRAV, FAM217A, TBL2, ADAM29,
NUP155, LCA5L, PKDREJ, C16orf95, ODF2, ACTL7B, ACTRT3, GARIN1B, SUV39H2, TEX38, MRGBP, C11orf65, RGSL1, BOLL, CFAP97D1, SPACA3, NSUN4, CCDC116, ACRV1, CCDC185, YBX2, LYZL4, ABHD1, SPMIP4, CCDC63,
ZNRF4, CDKN3, ANKEF1, C22orf23, RNF148, CPA5, PHF7, CHCT1, ERICH2, TBATA, LYZL2, NDUFV2-AS1, CLPB, BOD1L2, AGBL5, PHACTR2-AS1, KIF2B, IRGC, ACTL7A, LEF1-AS1, FANCD2OS, CATSPER4, ROPN1, GAPDHS, FTMT,
MAEL, TBC1D21, DRICH1, SENP1, CSMD2-AS1, KATNA1, TXNDC2, PRKACG, HSPA1L, SPACA7, TCP11, H1-7, RPL10L, LINC01304, TRIP12, PROCA1, TMEM239, LINC01095, TPD52L3, CCDC27, PDHA2, TMCO2, LYAR, CIMIP4, PFN4,
CABYR, BPIFA3, ERICH6, UBL4B, TEX35, GARIN5B, NKAPL, TSACC, CCIN, MARCHF10, SPATA19, ALKBH7, SAXO1, SPATA32, GK2, LYZL1, CFAP184, SUN5, TSKS, SPMAP2, ROPN1L, ADAD1, DEUP1, TSBP1, CCDC197,
PGK2, ZC3H11D, ZNF433, TMCO5A, NUP98, GKAP1, IQCF3, CCDC196, ETV2, OR2H1, EQTN, HARBI1, SUN3, CCDC182, TMEM270, ODF1, SRRM5, HMGB4, STPG3, CCDC158, TSGA13, HDGFL1, SPATA46, ZC3H14, DAB1-AS1,
ZC2HC1C, UBQLN3, IPO4, LRRC18, RBMXL2, HSF5, TUBB4B, ACR, GSG1, PMFBP1, RNF151, PAPOLB, LRRIQ3, CT62, LINC01471, TMEM210, MAP3K14-AS1, IZUMO2, C16orf90, C16orf82, CASC16, C20orf141, IRAG1-AS1, RNF133, COX8C,
ADAM30, LINC00927, SYCE3, C12orf42, LINC01191, MFSD6L, IQCF1, ATP6V1E2, CEP295NL, MROH2B, IGSF11-AS1, PCYT2, DRC10, GTSF1L, RSPH6A, IQCF2, PSMF1, C9orf43, CCT6B, SSMEM1, TNP1, OAZ3, LRRC74A, MEX3C, GGN,
CATSPERT, ZPBP, TSPAN16, ACTRT2, PPP1R2B, PIH1D2, LEMD1, GTF2A2, FAM209A, FSCN3, CIMIP2A, SPESP1, TEX55, PRMT5-AS1, C16orf96, EFCAB6, PSMG1, AXDND1, PRR30, TEKT5, TPPP2, MROH5, PCSK4, SPATA12, SPATA42,
LINC00347, SMCP, CNBD2, ZNHIT2, FAM209B, WDR62, SPATA16, PDCL2, IL13, IQUB, SPATA4, CATSPERZ, SAP130, CBY2, FNDC8, ACSBG2, CCT8L2, TTC29, MMEL1, TTLL5, SPATA31D1, SLC9B1, GARIN3, GK3, UBE2U
